DrugBank Drug Targets
Organism: Homo sapiens
Source: Harmonizome
Sets of proteins targeted by drugs by manual literature curation

## N-(1-BENZYL-3,3,3-TRIFLUORO-2,2-DIHYDROXY-PROPYL)-ACETAMIDE
Genes: CTRB1

## Canaline
An alpha-amino acid that has formula C4H10N2O3. (Chemical Entities of Biological Interest Ontology, CHEBI_41401)
Genes: OAT

## Nalidixic Acid
A monocarboxylic acid comprising 1,8-naphthyridin-4-one substituted by carboxylic acid, ethyl and methyl groups at positions 3, 1, and 7, respectively. (Chemical Entities of Biological Interest Ontology, CHEBI_100147)
Genes: SLC22A6, TDO2

## Methocarbamol
Genes: CA1

## N-(4-Methoxybenzyl)-N'-(5-Nitro-1,3-Thiazol-2-Yl)Urea
Genes: GSK3B

## Phenserine
Genes: ACHE, BCHE

## N-cyclooctylglycyl-N-(4-carbamimidoylbenzyl)-L-prolinamide
Genes: F2, PRSS1

## Grn163l
Genes: PTGES3, SCYL1, SMG6, TERT

## 7-Nitroindazole
Genes: NOS2, NOS3

## Thiamylal
A member of the class of barbiturates that is 2-thioxodihydropyrimidine-4,6(1H,5H)-dione substituted by a pentan-2-yl and prop-2-en-1-yl group at position 5. (Chemical Entities of Biological Interest Ontology, CHEBI_9536)
Genes: GABRA1, KCNJ11, KCNJ8

## Estriol
Genes: ESR1, ESR2, SLCO1A2

## XL281
Genes: BRAF, RAF1

## Acetoacetic Acid
A 3-oxo monocarboxylic acid that is butyric acid bearing a 3-oxo substituent. (Chemical Entities of Biological Interest Ontology, CHEBI_15344)
Genes: FAH, SLC16A1, SLC16A3, SLC16A7, SLC5A8

## Dapoxetine
Genes: HTR1A, HTR1B, HTR2C

## Inecalcitol
Genes: VDR

## Cytidine
A pyrimidine nucleoside in which cytosine is attached to ribofuranose via a beta-N(1)-glycosidic bond. (Chemical Entities of Biological Interest Ontology, CHEBI_17562)
Genes: UCK2

## Ethylmorphine
Genes: CYP2B6, CYP3A7, OPRM1, POR

## Inosinic Acid
Genes: ADSS1, IMPDH2, PYGM

## Estramustine
Genes: ESR1, ESR2, MAP1A, MAP2

## SB-559448
Genes: MPL

## S-NONYL-CYSTEINE
Genes: GSTP1

## Oxiconazole
Genes: CYP2C19, CYP3A4

## 2-MERCAPTO-N-[1,2,3,10-TETRAMETHOXY-9-OXO-5,6,7,9-TETRAHYDRO-BENZO[A]HEPTALEN-7-YL]ACETAMIDE
Genes: STMN4, TUBA1A, TUBA1B, TUBA1C, TUBB2B

## Fluspirilene
Genes: CACNG1, DRD2, HTR2A

## Carteolol
A quinolone that has formula C16H24N2O3. (Chemical Entities of Biological Interest Ontology, CHEBI_3437)
Genes: ADRB1, ADRB2, CYP2D6

## O-Trifluoromethylphenyl Anthranilic Acid
Genes: TTR

## Certolizumab pegol
Genes: TNF

## P54
Genes: NFKB1, NFKB2

## 7-Iodo-1,2,3,4-Tetrahydro-Isoquinoline
Genes: PNMT

## Oxytocin
A cyclic nonapeptide hormone with amino acid sequence CYIQNCPLG that also acts as a neurotransmitter in the brain; the principal uterine-contracting and milk-ejecting hormone of the posterior pituitary. Together with the neuropeptide vasopressin, it is believed to influence social cognition and behaviour. (Chemical Entities of Biological Interest Ontology, CHEBI_7872)
Genes: OXT, OXTR, PREP

